# nitric oxide dioxygenase [NAD(P)H] activity

Organism: Rattus norvegicus
Source: Gene Ontology annotations
Aspect: molecular function
Evidence codes: IDA direct assay; ISO sequence orthology

Catalysis of the reaction: 2 NO + 2 O2 + NAD(P)H + H+ = 2 nitrate + NAD(P)+.

Genes annotated directly (2):
- Cygb (cytoglobin): enables, ISO
- Por (cytochrome p450 oxidoreductase): enables, IDA PMID:19152507

Identifier: GO:0008941
Parent terms: is a oxidoreductase activity, acting on paired donors, with incorporation or reduction of molecular oxygen, NAD(P)H as one donor, and incorporation of two atoms of oxygen into one donor
